Transcription factor: ZNF423 (zinc finger protein 423)
Species: Homo sapiens
Database: ChEA3 tissue library, cervix
Content: genes co-expressed with the factor in samples of this tissue

Co-expressed genes (300):
DDIT4L, C3orf80, LGR5, RAI2, CHL1, PRKG1, TRIL, SSPN, RP11-248C1.3, IQSEC3, ABCB4, ASXL3, CLVS2, PRICKLE2, IGFBP7, GDF7, PODN, CD27, SLC1A7, LMOD1, CCDC181, OR2C3, CILP, IGSF22, PABPC5,
MYL9, LDB2, SBSN, RIMBP2, AMD1P1, RNASE4, DES, ZCCHC18, ZCCHC12, SPON1, NEFL, ARSL, RP11-903H12.5, APOD, ATE1OSP, FAM90A26, DIRC3, ACTG2, GLUD2, FXYD6, AC010547.9, TPBGL, RP11-89K11.1, PTCHD3P1, KRTAP5-11,
CLSTN2, YTHDF3, SCN3A, SEC16B, IQUB, TEX26, DPYS, RP11-748H22.1, TNNI3K, EVX1, RP11-266K4.1, RP11-301M17.1, ADAMTS19, CHSY3, SI, ERLEC1P1, FREM1, PPIEL, FER1L6, RP6-24A23.6, FIGNL2, ZFP90, ADH1A, LINC02881, PLAC9,
WFIKKN2, AF011889.5, PKHD1L1, TMC3, NTF3, TRIM26BP, REP15, ACSM5, PGR, CA3, ADGRF5, FOXS1, ERICH6, ENPP7P10, LAMP5, GUCY2C, SMIM10L2B, CDR1, H3-7, ACSM1, SMIM10L2A, ADCY4, DEFB109D, GOLGA8VP, AC213203.1,
TSPEAR, CTD-2313N18.7, CDX1, RP11-182J1.14, GPAA1P1, UBE2Q2P16, RP11-522B15.6, OR5BA1P, CFAP47, RPL23AP49, WEE2, PGBD4P3, AC055876.1, BBOF1, THBS4, ALDH3B2, RP13-228J13.10, AC090958.5, TDH, PLGLB2, SNRPCP3, RP11-307N16.6, RP11-73B2.6, OR10AB1P, RP11-141C7.2,
AC108938.5, KIF28P, OR7E101P, OR2A1, CAPN3, RP11-119J18.1, RP11-211N8.3, RAB44, MIPEPP3, CBR3, AL365273.1, ADH1C, ITGA9, RP11-369J21.13, PFN1P4, HMGN2P15, RP11-113C12.4, CH17-13I23.3, SLC35F4, DSG1, FAM90A2P, RP11-885B4.2, RP11-206L10.8, CYP2G1P, ZNF705A,
RP13-210D15.4, RP11-508N22.9, SHISA6, TPTE2P1, INHCAP, H3P4, PFN1P3, RP11-100G15.10, FAM3D, CSPG4P5, LINC02572, SPDYE18, GCSHP3, RFLNA, ETNK2, RTL1, AC007875.2, DEFB109A, MYCN, RP11-65B7.2, IGKV2D-28, PRSS51, NUS1P2, RP1-131F15.2, DLGAP2,
RP11-844P9.2, FGF14, GLUD1P6, ZNF729, TRBV27, IGKJ1, ZNF727, NRXN1, CCL14, AC131097.4, FAM228A, IGKJ4, CRHBP, SIGLEC6, DEFB109B, UBE2Q2P6, AC092835.2, GRM5, RP11-236F9.2, RP11-795F19.5, RP13-210D15.9, ANKRD62P1, FXYD6-FXYD2, ANTXRLP1, GXYLT1P4,
PFN1P8, FMO2, UGT2A3, RP11-553K23.2, HSD3BP5, IGKJ2, GS1-259H13.13, KRT1, MUC22, RSU1P3, BMS1P21, UBE2Q2P11, CLDN34, TTC36, GPR79P, TMEM238L, CADM3, RP11-848P1.9, LDC1P, RP11-478C6.2, OR52V1P, PTP4A1P6, RP11-433C9.3, SYT14P1, CRNN,
ACOT6, NXF4, CTD-2285G11.1, MRPL42P4, RP11-382B18.5, REG3A, IDSP1, ABCB1, AC096579.13, RP11-1223D19.1, PPP1R2P2, RASA4DP, PRSS2, AC023908.1, CTD-2547E10.6, ACSM5P1, RP11-481L19.3, RP11-690I21.3, RP5-937E21.8, IGKJ3, ADAM20P1, RP11-294C11.9, AC004381.8, RP13-33H18.1, TRGV1,
MGAM2, RP11-231C14.6, RP11-741G21.1, RP11-303G3.6, PNOC, RP11-403I13.9, AC016582.2, GOLGA8M, CYP4F24P, FXYD2, ACR, FAM238A, AC005779.2, SLIT3, RNF186, RPSAP41, PPP1R2P1, OR5BT1P, CYP4F25P, PGAM2, FAM90A12, CPO, CTD-2104P17.1, GPR146, RP11-17M15.2,
RP11-848G14.2, FAM187B2P, RGS5, TRGV2, RP11-481L19.2, FAM90A1, GLUD1P2, RP11-15B24.3, CCDC179, RP11-166N6.3, TPTE2P5, RP11-96C23.11, RP11-340E6.1, CEACAM20, RP11-402G3.5, RP11-1036E20.7, AC130709.1, CFAP99, KRTDAP, PAH, TP53TG3D, GRIFIN, THSD7A, SEMA6A, TSSK1B
